warfarin
Homo sapiens, DSigDB

Evidence: text mining of abstracts

Genes named with it (78):
- AATF (apoptosis antagonizing transcription factor): PMID 20677317, 23988409, 21780212, 21780212, 24577914, 23540646
- ACE (angiotensin I converting enzyme): PMID 19875769, 21756013, 24647976, 23816025, 22645450, 20334811
- ACHE (acetylcholinesterase (Yt blood group)): PMID 20677317, 23988409, 22257528, 21780212, 22726458, 22391555
- AKR1B1 (aldo-keto reductase family 1 member B): PMID 22349466, 20981234, 21454043, 21253716, 22644345, 20805028
- ALB (albumin): PMID 21049270, 24513419, 20579830, 21721451, 21538794, 23357839
- APOE (apolipoprotein E): PMID 22911785, 22161100, 23688605, 24222221, 23175721, 20499136
- ARSA (arylsulfatase A): PMID 24282468, 22257078, 24239153, 23414222, 20157843, 22112683
- ATP4A (ATPase H+/K+ transporting subunit alpha): PMID 21030701, 21401358, 24010587, 22421518, 24124705
- AURKB (aurora kinase B): PMID 21791009, 21453274, 22591350, 23905650, 24721833
- BBS9 (Bardet-Biedl syndrome 9): PMID 23384552, 23217309, 20152441, 20545183, 23513720, 22792615
- BCL2 (BCL2 apoptosis regulator): PMID 24250644, 23345169, 24638227, 21454974, 22264758
- BID (BH3 interacting domain death agonist): PMID 22583010, 21200007, 20171411, 23743976, 22065286, 21147728
- CALU (calumenin): PMID 22329724, 20200517, 20128861, 23656803, 22266406, 22188360
- CASP3 (caspase 3): PMID 19918833, 23206866, 24673519, 24393601, 23184853, 22264758
- CDT1 (chromatin licensing and DNA replication factor 1): PMID 21031633, 23872171, 22473938, 22473938, 22534269, 21771587
- CEACAM1 (CEA cell adhesion molecule 1): PMID 22127508, 20570657, 23589129, 23183291, 21456505, 20501596
- CPB1 (carboxypeptidase B1): PMID 21724997, 24438946, 23256818, 20675014, 22064373
- CREM (cAMP responsive element modulator): PMID 23615895, 22422743, 24935675, 24973113, 22651881
- CYCS (cytochrome c, somatic): PMID 24638227, 22130072, 21454974, 22264758, 20600569
- CYGB (cytoglobin): PMID 20029019, 20133101, 20204461, 24800477, 22594566, 22948851
- CYP2B6 (cytochrome P450 family 2 subfamily B member 6): PMID 21348440, 20375999, 22317799, 23208431, 22541030, 21725053
- CYP2C8 (cytochrome P450 family 2 subfamily C member 8): PMID 21672908, 22289258, 22120087, 20617424, 22270321, 21157402
- CYREN (cell cycle regulator of NHEJ): PMID 23840992, 23623660, 24024088, 22632777, 20851477, 22566977
- DDR2 (discoidin domain receptor tyrosine kinase 2): PMID 21743381, 24506245, 20368146, 25001151, 25021889, 24591028
- DLD (dihydrolipoamide dehydrogenase): PMID 24196199, 22153256, 21707795, 20889301, 23670724, 22417713
- EPHX1 (epoxide hydrolase 1): PMID 21192345, 19794411, 22161100, 22266406, 24928022, 21883387
- F3 (coagulation factor III, tissue factor): PMID 21466368, 22082142, 22097347, 20860170, 19915802, 23863786
- F5 (coagulation factor V): PMID 20175061, 21605293, 21406411, 21289509, 21983771, 20393256
- F7 (coagulation factor VII): PMID 20098130, 21191575, 23737453, 23271101, 20403070, 20801938
- F9 (coagulation factor IX): PMID 22491593, 21819239, 21535992, 22439898, 20179722, 24275169
- GCK (glucokinase): PMID 23223651, 23604186, 20398444, 22166512, 23649961, 21791350
- GGCX (gamma-glutamyl carboxylase): PMID 21195460, 21326313, 22161100, 20128861, 19942260, 20694283
- GYPE (glycophorin E (MNS blood group)): PMID 21972237, 19788348, 19788348, 23991737, 20479100, 19815307
- HBB (hemoglobin subunit beta): PMID 21674132, 21477685, 21809730, 23935634, 23561315, 22254535
- HLP (hyperkeratosis lenticularis perstans): PMID 20615193, 21505109, 20429590, 22534269, 20103024, 20936048
- HSD17B6 (hydroxysteroid 17-beta dehydrogenase 6): PMID 20072124, 20978134, 23949431, 24322786, 23376975, 21562147
- IGLL1 (immunoglobulin lambda like polypeptide 1): PMID 20598999, 22847094, 22445598, 20694283, 21386857, 23290095
- IGLL3P (immunoglobulin lambda like polypeptide 3, pseudogene): PMID 24449962, 24512118, 24583973, 24528215, 22440297, 24166490
- IL6 (interleukin 6): PMID 22793260, 21179214, 23073863, 21540797, 23397737, 22342526
- INS (insulin): PMID 20123759, 22643355, 21902447, 20570657, 22621690, 23446784
- IRF6 (interferon regulatory factor 6): PMID 23123728, 21540797, 23748786, 20931971, 22264757
- KRT6B (keratin 6B): PMID 21960323, 21195460, 22089108, 25021889, 25021836, 24144709
- LCN1 (lipocalin 1): PMID 22420556, 22960104, 22616568, 20211681, 22767114, 24653555
- LDHA (lactate dehydrogenase A): PMID 22643355, 21428713, 19172232, 24570684, 24702147, 21656273
- MAOB (monoamine oxidase B): PMID 21316817, 21316817, 21872365, 23517722, 23231397, 23231397
- MCL1 (MCL1 apoptosis regulator, BCL2 family member): PMID 24913997, 22064373, 24602049, 22184880, 23052711
- MGP (matrix Gla protein): PMID 23387856, 20354170, 23415960, 21705322, 23990204, 23223575
- MINDY3 (MINDY lysine 48 deubiquitinase 3): PMID 23672415, 22377674, 22077347, 23241068, 22892213, 23199483
- MMEL1 (membrane metalloendopeptidase like 1): PMID 21737128, 21118353, 21725928, 24030118, 24030118, 21860019
- MMP9 (matrix metallopeptidase 9): PMID 22742512, 24265137, 21193197, 24984746, 23052711
- MPO (myeloperoxidase): PMID 20556559, 20380826, 22559191, 23905650, 21491911, 22342526
- MTHFR (methylenetetrahydrofolate reductase): PMID 22090230, 24052703, 24693443, 20833086, 20337814
- NFKBIL1 (NFKB inhibitor like 1): PMID 23036280, 23686351, 22380001, 24322971, 24524664
- NHS (NHS actin remodeling regulator): PMID 20403189, 23235665, 21811526, 22877788, 24351064, 24832594
- OXA1L (OXA1L mitochondrial inner membrane insertase): PMID 24364788, 24773055, 22834570, 22975918, 22169567, 20695469
- PLAT (plasminogen activator, tissue type): PMID 20825790, 20212195, 22447744, 23710819, 20189089, 24636802
- PLAU (plasminogen activator, urokinase): PMID 22880188, 23313983, 20411388, 21899681, 22990167, 21848863
- PLG (plasminogen): PMID 24814933, 24636802, 24436623, 23256818, 23772166, 23772166
- PLXNA3 (plexin A3): PMID 20488300, 20857163, 20087099, 23425779, 24717234, 21726535
- POMC (proopiomelanocortin): PMID 24798029, 25021889, 23796019, 23497371, 24259738
- POTEM (POTE ankyrin domain family member M): PMID 24864584, 24922878, 23600918, 24922891, 24607716, 24495462
- PPIG (peptidylprolyl isomerase G): PMID 20429590, 22243494, 21887485, 20220045, 21802929, 20162308
- PROC (protein C, inactivator of coagulation factors Va and VIIIa): PMID 20499136, 24928022, 21713343, 21639946, 23941071
- PRSS53 (serine protease 53): PMID 21672908, 20459419, 23563037, 21651319, 22911785, 22616655
- SERPINB2 (serpin family B member 2): PMID 24636802, 21724997, 23256818, 23615294, 22064373, 22064373
- SLC26A1 (solute carrier family 26 member 1): PMID 23047421, 20970406, 23215885, 24015818, 24015818, 24015818
- SLC52A2 (solute carrier family 52 member 2): PMID 22189275, 23356333, 24681028, 23311976, 20356657, 20735727
- SLC7A1 (solute carrier family 7 member 1): PMID 22811599, 22342526, 23448441, 21656273, 24671746, 23485680
- SORD (sorbitol dehydrogenase): PMID 20722610, 24823523, 23373804, 22989701, 20805028
- TCFL5 (transcription factor like 5): PMID 23647794, 25048480, 23583249, 23709402, 23179181, 21513938
- TGM2 (transglutaminase 2): PMID 22317799, 22034513, 22034513, 23117658, 23117658, 22693776
- TLR4 (toll like receptor 4): PMID 23123728, 23748786, 23748786, 23397737, 23340441
- TNF (tumor necrosis factor): PMID 22793260, 19948217, 19468829, 22209309, 22227955
- TP53 (tumor protein p53): PMID 23627598, 20026161, 23345169, 24638227, 21454974
- TRAPPC9 (trafficking protein particle complex subunit 9): PMID 22164240, 22381184, 23175451, 21401358, 23351270, 21150239
- TTR (transthyretin): PMID 24354801, 24952031, 22171554, 23832325, 24577370, 22797905
- VWF (von Willebrand factor): PMID 20639306, 22579885, 23162019, 20598466, 21707795, 23565981
- WDTC1 (WD and tetratricopeptide repeats 1): PMID 20857675, 22996069, 21086734, 22130072, 22264757, 20600569
